# CHLA-90

Organism: Homo sapiens
Source: Enrichr library DepMap CRISPR GeneDependency CellLines 2023
Set type: genes whose CRISPR knockout reduces the fitness of a cancer cell line
Resource: https://depmap.org/

Genes (428):
PTAR1, TGFBRAP1, RAB6A, CEND1, AGAP2, RMI2, TNNC2, PRR3, PRRC2A, TAF13, SMG8, PSTK, LDB1, LTB4R, ARF3, BTAF1, GSTM3, CNOT2, SYNCRIP, INTS15, SOCS3, SPAG5, WDR26, TMEM167A, STRIP1,
MT1HL1, WDR76, PIK3R4, PRKRIP1, MBTD1, ATP5ME, RANBP1, EP300, EPB41L4A, TADA2B, MRPL14, LENG1, UBR5, MARCHF5, ELF2, COQ5, INTS10, HAND1, ABHD17A, CHD8, VCL, PDGFRB, HAPLN2, DROSHA, EXT2,
TM9SF2, EPOP, ATP5MK, TERF2IP, RSPH9, NOL3, RDM1, KIF20B, TMEM127, RAB14, UBE2Z, PRKAG1, FOXN1, NUP35, CCDC9, DCTN1, BLTP2, RHBDF1, TAF6L, SIVA1, RNF40, EEFSEC, MGA, SHOC2, SEPSECS,
SETD2, KCNK4, CSH2, HDAC1, NME2, CDK5RAP2, TEN1, E2F3, RABIF, MT2A, METTL17, UBE2J2, ALG8, TWF1, AP1G2, AKTIP, SMARCAL1, RPRD1B, DERL2, MRPS30, CDIN1, PRDM10, ATAD5, CENPX, BIRC6,
FGFR1, EEF1AKMT3, H2BC18, TSC2, CEP55, ABHD15, TBX3, VTI1B, CDC25B, PEX11B, ARHGAP11A, EGR4, LST1, ZC3H3, RHOF, MARCHF9, MGAT1, SLC35B2, HAO2, RER1, DAZL, OR4K1, TCF12, KMT2D, DPM1,
CITED4, TMSB10, KDM8, UBE3D, SMIM3, BCL9, TBC1D22B, SLC6A9, FANCM, VEZF1, NR2C2AP, MTF1, COASY, HNRNPA3, MZT2A, HNRNPA0, KRT81, SSH1, VPS54, MRPL9, EHMT2, MAP6, NIPBL, SCNM1, FAF2,
BIRC2, FRS2, PRKAR2A, SAMHD1, RFWD3, YTHDF2, ICE2, PBX4, ZNF469, GLRX3, KHDC4, PKLR, WDR4, LIN9, BARD1, KRTAP9-6, RRP36, MED19, TRMT10C, B3GALT6, KAT6A, TNPO1, BCAN, SUPT20H, IPPK,
CFAP97D1, KPNA2, MBD3, CTNNA1, ATP6V0A2, SLC25A38, EXTL3, IKBKG, MIB1, CEP350, PPM1G, H3-4, RAB1A, UBE2G2, SNAP29, SOS1, ORC3, RTTN, FKBP1A, SLC33A1, KAT2A, ADAT3, ASPM, DPH6, PTK2,
TM2D2, TUBE1, TM2D1, CTC1, ISL1, COG2, WDR83OS, CPAMD8, EIF5B, CTAGE9, FERMT2, H2AC25, GANAB, RARS2, ARPC5, UFL1, TADA3, ARF1, NUDT17, CHTF18, CNPY2, XAGE3, GGN, ZDHHC24, MRPL12,
MYBL2, UCN, PSME3, HEMK2, H3C11, ACHE, MTA2, CAB39, ZBTB24, FAAP100, SCG5, TM2D3, LENG8, ZFHX4, RNF168, ASF1B, HAP1, FDFT1, STAG2, EIPR1, INPP5A, KCNJ9, TECR, SLC25A18, FAM229A,
ATP5MC1, LRRC3C, C16orf86, MPDU1, CIMAP3, B3GAT3, NCKAP1, CSKMT, GSDMD, C17orf58, ATXN10, SAMD4B, CACNA1G, HAND2, WDR44, UCHL5, TSC22D2, CIRSR, XYLT2, YEATS2, FH, SRRD, FOXK1, BRPF1, PDCD5,
PLEKHM1, LIN28A, RASA4, CSDE1, MRPL58, SPTSSA, PRAMEF18, NAA30, ITGB5, TRAF2, ERAL1, NFKBIA, SFT2D3, TAX1BP3, DAXX, NAGLU, PTBP1, ARL4D, MED24, ZMIZ1, PHF12, CLK2, MRPS9, H1-2, TBC1D5,
GNG3, SPICE1, MRPL19, EXT1, MSL1, TEAD2, FOXO3B, TEDC2, ITGAV, MYCN, SPINT1, C17orf75, PHOX2A, EAF1, HSF1, MT1G, MYG1, PRUNE1, COX8A, H2AC21, XRCC1, STN1, TRIT1, FANCF, PDCL3,
DEFB129, TOMM70, VPS4A, CDK6, ATP5PF, UBA5, AHR, MANF, APPBP2, GATAD2B, DNAAF5, UFM1, ZBTB7A, CKS2, AIP, CDK5RAP3, GLI1, KDM5C, ALG10B, NDE1, SAMD4A, PGBDF, TAF5L, SAP130, HECTD1,
DERL1, NAF1, CXCL2, C18ORF21, HAPSTR1, SETDB1, SLC39A9, AUP1, UQCRQ, VEZT, ADNP, YAP1, LRRC37A3, ZNF593, PKN2, RNF25, MT1X, OST4, LSM12, H4C5, RBM12, C1D, METTL1, SMIM7, VOPP1,
ZNF143, ZEB2, NDST2, HEXIM1, H4C7, SMCHD1, ATP5MG, VCPIP1, PTGES3, SRM, KLHL11, PNKP, REEP1, SERINC4, RPL41, CCDC12, EGR2, GGNBP2, SLC25A5, MYEOV, PTTG1, PDIA3, ATP13A1, LMNB1, ARID5A,
FAM171A2, EIF3L, MAPRE1, HYI, PCNX3, BRMS1, FADD, ARPC2, RNF31, GATA3, CUL2, SCYL1, DPH2, MMGT1, PDCD6IP, MRPL28, INO80E, ALG6, KLHL35, LEMD2, GPAT2, TRIP12, CITED2, CNFN, RGP1,
DOT1L, RAB3A, GOLGA6B
